G1/S transition of mitotic cell cycle
Arabidopsis thaliana, Gene Ontology annotations

The mitotic cell cycle transition by which a cell in G1 commits to S phase. The process begins with the build up of G1 cyclin-dependent kinase (G1 CDK), resulting in the activation of transcription of G1 cyclins. The process ends with the positive feedback of the G1 cyclins on the G1 CDK which commits the cell to S phase, in which DNA replication is initiated.

Identifier: GO:0000082
Parent terms: is a mitotic cell cycle phase transition; is a cell cycle G1/S phase transition
Aspect: biological process
Evidence codes: IBA biological aspect of ancestor; IMP mutant phenotype; ISS sequence or structural similarity; TAS traceable author statement

Genes annotated directly (3):
- CYCD3;1 (CYCLIN D3;1): acts upstream of or within, IMP PMID:16517759 | involved in, IBA
- DPB (Transcription factor DP): acts upstream of or within, ISS PMID:11108847
- RBR1 (retinoblastoma-related 1): acts upstream of or within, IMP PMID:18064404; TAS PMID:9620273 | involved in, IMP PMID:21444209

Genes annotated directly: involved in, IBA (32):
CYCA3;2, CYCA1;1, CYCB2;4, CYCD2;1, CYCB1;4, SDS, CYCB1;3, CYCA2;1, CYCA3;4, CYCD7;1, CYCD4;1, CYCD1;1, CYCB1;1, CYCB3;1, CYC1BAT, CYCA2;4, CYCJ18, CYCB2;1, CYCD4;2, CYCA2;3, CYC3B, AT1G20590, CYCA3;1, CYCD5;1, CYCA3;3,
CYCB2;2, CYCD3;2, CYCD3;3, CYCB1;5, CYCA1;2, CYCB2;3, CYCD6;1
